Organism: Arabidopsis thaliana
Source: Gene Ontology annotations
Aspect: molecular function
Evidence codes: IBA biological aspect of ancestor; IDA direct assay; IEA electronic annotation

Genes annotated directly (2):
- NAD-ME1 (NAD-dependent malic enzyme 1): enables, IDA PMID:18223148; IEA; IBA
- NAD-ME2 (NAD-dependent malic enzyme 2): enables, IDA PMID:18223148; IEA; IBA

GO term: malate dehydrogenase (decarboxylating) (NAD+) activity
Catalysis of the reaction: (S)-malate + NAD+ = pyruvate + CO2 + NADH.
Identifier: GO:0004471
Synonyms: malate dehydrogenase (oxaloacetate-decarboxylating) activity
Parent terms: is a malic enzyme activity; is a oxidoreductase activity, acting on the CH-OH group of donors, NAD or NADP as acceptor
